Organism: Rattus norvegicus
Source: miRDB v6.0
Method: targets predicted by MirTarget, scored from 50 to 100; a score above 80 is most likely real

Predicted targets, score 80 to 90 (143):
- Pip4p2 (phosphatidylinositol-4,5-bisphosphate 4-phosphatase 2)
- Clcn3 (Cl-/H+ antiporter 3)
- Dnali1 (dynein, axonemal, light intermediate chain 1)
- Snap29 (synaptosome associated protein 29)
- Oxsm (3-oxoacyl-ACP synthase, mitochondrial)
- Cfl2 (cofilin 2)
- Slc17a6 (solute carrier family 17 member 6)
- Cntd1 (cyclin N-terminal domain containing 1)
- Psma3 (proteasome 20S subunit alpha 3)
- Rai1 (retinoic acid induced 1)
- Ercc8 (ERCC excision repair 8, CSA ubiquitin ligase complex subunit)
- Zbtb11 (zinc finger and BTB domain containing 11)
- Commd10 (COMM domain containing 10)
- Rab7a (RAB7A, member RAS oncogene family)
- Kmt2e (lysine methyltransferase 2E)
- Arl8a (ARF like GTPase 8A)
- Nr1i2 (nuclear receptor subfamily 1, group I, member 2)
- Cnbp (CCHC-type zinc finger, nucleic acid binding protein)
- Akap9 (A-kinase anchoring protein 9)
- Rbbp5 (RB binding protein 5, histone lysine methyltransferase complex subunit)
- Lamtor3 (late endosomal/lysosomal adaptor, MAPK and MTOR activator 3)
- Ccar1 (cell division cycle and apoptosis regulator 1)
- Mims1 (mitochondrial inner membrane scaffold 1)
- Ppp4r2 (protein phosphatase 4, regulatory subunit 2)
- Itprid2 (ITPR interacting domain containing 2)
- Schip1 (schwannomin interacting protein 1)
- Rnf145 (ring finger protein 145)
- B3galt2 (Beta-1,3-galactosyltransferase 2)
- Pea15 (proliferation and apoptosis adaptor protein 15)
- Pmp22 (peripheral myelin protein 22)
- Mospd1 (motile sperm domain containing 1)
- Bccip (BRCA2 and CDKN1A interacting protein)
- Stard8 (StAR-related lipid transfer domain containing 8)
- Mex3c (mex-3 RNA binding family member C)
- Nfyb (nuclear transcription factor Y subunit beta)
- Psme2 (proteasome activator subunit 2)
- Mbnl2 (muscleblind-like splicing regulator 2)
- Spice1 (spindle and centriole associated protein 1)
- Cenpi (centromere protein I)
- Trim42 (tripartite motif-containing 42)
- Rev3l (REV3 like, DNA directed polymerase zeta catalytic subunit)
- Zfp763 (zinc finger protein 763)
- Cfap52 (cilia and flagella associated protein 52)
- Cttnbp2 (cortactin binding protein 2)
- Fbxl5 (F-box and leucine-rich repeat protein 5)
- Gucy1b1 (guanylate cyclase 1 soluble subunit beta 1)
- Ifrd1 (interferon-related developmental regulator 1)
- Myadm (myeloid-associated differentiation marker)
- Stxbp3 (syntaxin binding protein 3)
- Zfand2a (zinc finger AN1-type containing 2A)
- Adamts1 (ADAM metallopeptidase with thrombospondin type 1 motif, 1)
- Olr59 (olfactory receptor 59)
- Yaf2 (YY1 associated factor 2)
- Relch (RAB11 binding and LisH domain, coiled-coil and HEAT repeat containing)
- Anapc10 (anaphase promoting complex subunit 10)
- Cul3 (cullin 3)
- Vps13d (vacuolar protein sorting 13 homolog D)
- Usp32 (ubiquitin specific peptidase 32)
- Aak1 (AP2 associated kinase 1)
- Apoo (apolipoprotein O)
- Dag1 (dystroglycan 1)
- C9h2orf69 (similar to human chromosome 2 open reading frame 69)
- Cep295 (centrosomal protein 295)
- Lrrc42 (leucine rich repeat containing 42)
- Camsap2 (calmodulin regulated spectrin-associated protein family, member 2)
- Kifc1 (kinesin family member C1)
- Dock9 (dedicator of cytokinesis 9)
- Pcsk5 (proprotein convertase subtilisin/kexin type 5)
- Tab2 (TGF-beta activated kinase 1/MAP3K7 binding protein 2)
- Il20 (interleukin 20)
- Spock3 (SPARC/osteonectin, cwcv and kazal like domains proteoglycan 3)
- Zc2hc1a (zinc finger, C2HC-type containing 1A)
- Bcl6 (BCL6, transcription repressor)
- Mapk1ip1l (mitogen-activated protein kinase 1 interacting protein 1-like)
- Marchf6 (membrane associated ring-CH-type finger 6)
- Rnf111 (ring finger protein 111)
- Mthfd1 (methylenetetrahydrofolate dehydrogenase, cyclohydrolase and formyltetrahydrofolate synthetase 1)
- Adarb1 (adenosine deaminase, RNA-specific, B1)
- Dock11 (dedicator of cytokinesis 11)
- Cert1 (ceramide transporter 1)
- Sms (spermine synthase)
- Kif13a (kinesin family member 13A)
- Chd1 (chromodomain helicase DNA binding protein 1)
- Fgl2 (fibrinogen-like 2)
- Olfml2b (olfactomedin-like 2B)
- Gabbr2 (gamma-aminobutyric acid type B receptor subunit 2)
- Ssb (small RNA binding exonuclease protection factor La)
- Pex3 (peroxisomal biogenesis factor 3)
- Tada2b (transcriptional adaptor 2B)
- Cd99l2 (CD99 molecule-like 2)
- Wrap73 (WD repeat containing, antisense to TP73)
- Capza2 (capping actin protein of muscle Z-line subunit alpha 2)
- Rbfox1 (RNA binding fox-1 homolog 1)
- Myrf (myelin regulatory factor)
- Spag9 (sperm associated antigen 9)
- Fzd8 (frizzled class receptor 8)
- Urb2 (URB2 ribosome biogenesis homolog)
- Mrc1 (mannose receptor, C type 1)
- Cacna1b (calcium voltage-gated channel subunit alpha1 B)
- Vom2r18 (vomeronasal 2 receptor, 18)
- Dusp10 (dual specificity phosphatase 10)
- Scamp5 (secretory carrier membrane protein 5)
- Bmpr1a (bone morphogenetic protein receptor type 1A)
- Ube2b (ubiquitin-conjugating enzyme E2B)
- Tob1 (transducer of ErbB-2.1)
- Plpp1 (phospholipid phosphatase 1)
- Kif2a (kinesin family member 2A)
- Cops2 (COP9 signalosome subunit 2)
- Satb2 (SATB homeobox 2)
- Slc38a2 (solute carrier family 38, member 2)
- Gcc2 (GRIP and coiled-coil domain containing 2)
- Tshz3 (teashirt zinc finger homeobox 3)
- Pcmtd1 (protein-L-isoaspartate (D-aspartate) O-methyltransferase domain containing 1)
- Araf (A-Raf proto-oncogene, serine/threonine kinase)
- Map6d1 (MAP6 domain containing 1)
- Tagap (T-cell activation RhoGTPase activating protein)
- Tcf7l2 (transcription factor 7 like 2)
- Ankhd1 (ankyrin repeat and KH domain containing 1)
- Hopx (HOP homeobox)
- Mill1 (MHC I like leukocyte 1)
- Zmym6 (zinc finger MYM-type containing 6)
- Rock2 (Rho-associated coiled-coil containing protein kinase 2)
- Tfb1m (transcription factor B1, mitochondrial)
- Cks2 (CDC28 protein kinase regulatory subunit 2)
- Mfsd2a (MFSD2 lysolipid transporter A, lysophospholipid)
- Ankrd12 (ankyrin repeat domain 12)
- Calu (calumenin)
- Slc12a6 (solute carrier family 12, member 6)
- Ranbp2 (RAN binding protein 2)
- Ubqln2 (ubiquilin 2)
- Rad21 (RAD21 cohesin complex component)
- Trim34 (tripartite motif-containing 34)
- Itpr1 (inositol 1,4,5-trisphosphate receptor, type 1)
- Akap13 (A-kinase anchoring protein 13)
- Txndc9 (thioredoxin domain containing 9)
- Cdh9 (cadherin 9)
- Gclc (glutamate-cysteine ligase, catalytic subunit)
- Slc6a19 (solute carrier family 6 member 19)
- Htr2c (5-hydroxytryptamine receptor 2C)
- Cdk13 (cyclin-dependent kinase 13)
- Cfap20 (cilia and flagella associated protein 20)
- Rsbn1 (round spermatid basic protein 1)
- Clcn2 (chloride voltage-gated channel 2)

Predicted targets, score 90 to 100 (122):
Naa20, Zfp608, Rap1gap2, Nek1, Ccdc59, Osbpl8, Anks1b, Zdhhc21, Tlr3, Usp42, Pi15, Itgb1, Syde2, Spry1, Eif4enif1, Mon2, Usp25, Gpcpd1, Prr11, Arap2, Pitx2, Senp7, Neto1, Zbtb25, Tubgcp5,
Golph3, Ccl11, Lhx8, Ino80, Cebpg, Zfp521, Fosb, RGD1311745, Fbxo33, Hoxd1, Idi1, Zfp707l1, Tle4, Dmrta2, Tfg, Pum2, Six6, Eif3e, Hmgxb4, Nefl, Zbtb2, Gnpnat1, Scn2a, Alg6, Tmem68,
Morc3, Rbm47, Pdik1l, Btg1, Slc44a1, Tbx22, Gtf2b, Mccc1, Dync1li2, Extl2, Msx2, Pms1, Plpp3, Gk, Ddx21, Vamp1, Epb41l1, Lrp12, Nxt2, Sfpq, Prkcd, Homer1, Mthfs, Asah1, Rb1cc1,
Slc18a2, Bmp5, Ctbs, Crispld1, Fchsd2, Cav2, Lix1l, Zfp592, Slc8a1, Pik3c2a, Wdr43, Crbn, Bmper, Casp8ap2, Tox, Fhip1b, Tfrc, Arhgef18, Phrf1, Il7, Nr3c2, Mef2d, Ripk1, Eif1ad, Vps35,
Grsf1, Gabra2, Dcun1d4, Mex3b, Slc37a1, Hycc2, Hivep1, Scamp2, Utp18, Saxo2, Fgfr2, Pik3c3, Agtr1b, Crebrf, F8, Tbc1d22b, Emc7, Sdcbp, Rcn2, Trhde, Wdfy3, Carmil1

Transcript models since retired from RefSeq, score 80 or more (1):
NM_001107035

microRNA: rno-miR-466b-2-3p
